# Occult hepatitis B

Organism: Homo sapiens
Source: DisGeNET, all sources
Class: Disease or Syndrome

Score below 0.1, mostly text-mined (14):
CDSN VTN TP53 AGRP CTNNB1 CBLIF GPT IFNA1 IFNA13 IFNG CXCL8 IL15 ARTN SLC17A5

UMLS: C4523989
